Gene list: CSNK1G1
Species: Homo sapiens
Database: Harmonizome dataset Pathway Commons Protein-Protein Interactions
Description: casein kinase 1, gamma 1. This gene encodes a member of the casein kinase I gene family. The encoded protein is a serine/threonine kinase that phosphorylates acidic proteins, and participates in pathways for cell growth. [provided by RefSeq, Nov 2011] (NCBI Entrez Gene Database, 53944)
Link: http://www.ncbi.nlm.nih.gov/gene/53944
Set type: interacting protein
Association: protein-protein associations from low-throughput or high-throughput protein-protein interaction data
Measurement: association by data aggregation

Genes (119):
GCH1 TNK1 FGR CDK3 ATM EPHB2 CAMKK2 PRKDC SRC AMMECR1 FAM219A NEK9 MKRN1 YES1 WNT3A PHKG2 EPHB3 YWHAH APC YWHAB UBC CDK7 PRKCG FOXO1 MAPK1
TBK1 MTOR SLK WEE1 RAC1 FYN CAMK2B RUNDC3B CSNK1A1 CSNK1G3 BLK CSNK1A1L GSK3A CSNK1G2 MAP3K11 PIK3C2A YWHAE CDK9 CAMK2A SFN CSNK1E EPHA7 FZD5 EPHA5 PTK2
BTK GLI2 LRP6 AURKA MAP3K1 PPP1R14A YWHAQ GSK3B IKZF1 EPHB4 LYN PTK2B CDK2 STK16 WDCP CAMK2G TRIM28 APP ROCK2 AXIN1 MAPK3 YWHAZ MELK FER CLK1
NFATC2 DVL2 ATR MAPK15 EPHA2 CDK5 RPS6KA3 AURKB PAK4 CSK FZD6 CAMK2D TP53 EPHB1 MAP3K2 TEC MAP4K2 ABL1 RELA ABL2 MAPK14 FES PLK1 CDK1 HCK
IGF1R RPS6KA1 SGK1 RPS6KA6 INSR TYK2 PRKAA1 CSNK1D ULK3 CDC42 YWHAG DVL3 NTRK1 DVL1 TRAF6 CDK12 CALM1 NLK RPS6KA4
